positive regulation of integrin biosynthetic process
Sus scrofa, Gene Ontology annotations

Any process that activates or increases the frequency, rate or extent of the chemical reactions and pathways resulting in the formation of integrins.

Identifier: GO:0045726
Synonyms: positive regulation of integrin anabolism; positive regulation of integrin biosynthesis; positive regulation of integrin formation; positive regulation of integrin synthesis; up regulation of integrin biosynthetic process; up-regulation of integrin biosynthetic process
Parent terms: is a positive regulation of macromolecule biosynthetic process; is a regulation of integrin biosynthetic process; is a positive regulation of cellular component organization
Regulates: positively regulates integrin biosynthetic process
Aspect: biological process
Evidence codes: IEA electronic annotation; ISS sequence or structural similarity

Genes annotated directly (2):
- TGFB2 (transforming growth factor beta 2): acts upstream of, ISS
- NOX1 (NADPH oxidase 1): involved in, IEA
